Organism: Homo sapiens
Source: Harmonizome dataset CTD Gene-Chemical Interactions
Set type: chemical
Association: gene-chemical associations by manual literature curation
Measurement: association by literature curation

Genes (89):
- ABCA1 (ATP binding cassette subfamily A member 1)
- ABCB1 (ATP binding cassette subfamily B member 1)
- ADCYAP1 (adenylate cyclase activating polypeptide 1)
- ADM (adrenomedullin)
- AHR (aryl hydrocarbon receptor)
- AKT1 (AKT serine/threonine kinase 1)
- APOA1 (apolipoprotein A1)
- APOE (apolipoprotein E)
- AREG (amphiregulin)
- ATF1 (activating transcription factor 1)
- ATF3 (activating transcription factor 3)
- BAD (BCL2 associated agonist of cell death)
- BCL2L1 (BCL2 like 1)
- BIRC5 (baculoviral IAP repeat containing 5)
- CASP3 (caspase 3)
- CETP (cholesteryl ester transfer protein)
- CFTR (CF transmembrane conductance regulator)
- CGB3 (chorionic gonadotropin subunit beta 3)
- COL2A1 (collagen type II alpha 1 chain)
- CREB1 (cAMP responsive element binding protein 1)
- CTNNB1 (catenin beta 1)
- CXCL8 (C-X-C motif chemokine ligand 8)
- CYP19A1 (cytochrome P450 family 19 subfamily A member 1)
- CYP1B1 (cytochrome P450 family 1 subfamily B member 1)
- DIO2 (iodothyronine deiodinase 2)
- DRD1 (dopamine receptor D1)
- EDN1 (endothelin 1)
- EDN3 (endothelin 3)
- EDNRB (endothelin receptor type B)
- EGR1 (early growth response 1)
- ESR1 (estrogen receptor 1)
- FOS (Fos proto-oncogene, AP-1 transcription factor subunit)
- FSHB (follicle stimulating hormone subunit beta)
- GAST (gastrin)
- GCM1 (GCM transcription factor 1)
- GPER1 (G protein-coupled estrogen receptor 1)
- GPT (glutamic--pyruvic transaminase)
- GPX1 (glutathione peroxidase 1)
- GRIN1 (glutamate ionotropic receptor NMDA type subunit 1)
- GSK3B (glycogen synthase kinase 3 beta)
- HMOX1 (heme oxygenase 1)
- IL18 (interleukin 18)
- IL1B (interleukin 1 beta)
- IL6 (interleukin 6)
- JUN (Jun proto-oncogene, AP-1 transcription factor subunit)
- JUND (JunD proto-oncogene, AP-1 transcription factor subunit)
- KCNE1 (potassium voltage-gated channel subfamily E regulatory subunit 1)
- KCNH2 (potassium voltage-gated channel subfamily H member 2)
- KCNJ2 (potassium inwardly rectifying channel subfamily J member 2)
- KCNQ1 (potassium voltage-gated channel subfamily Q member 1)
- LEP (leptin)
- LHB (luteinizing hormone subunit beta)
- LIPE (lipase E, hormone sensitive type)
- MAPK1 (mitogen-activated protein kinase 1)
- MAPK3 (mitogen-activated protein kinase 3)
- MLXIPL (MLX interacting protein like)
- MYH4 (myosin heavy chain 4)
- MYOG (myogenin)
- NOS1 (nitric oxide synthase 1)
- NR0B1 (nuclear receptor subfamily 0 group B member 1)
- NR4A1 (nuclear receptor subfamily 4 group A member 1)
- NR4A2 (nuclear receptor subfamily 4 group A member 2)
- NTF3 (neurotrophin 3)
- PLD1 (phospholipase D1)
- PNPLA6 (patatin like domain 6, lysophospholipase)
- PRKAA1 (protein kinase AMP-activated catalytic subunit alpha 1)
- PRKACA (protein kinase cAMP-activated catalytic subunit alpha)
- PRKCA (protein kinase C alpha)
- PTGER1 (prostaglandin E receptor 1)
- PTGS2 (prostaglandin-endoperoxide synthase 2)
- RELA (RELA proto-oncogene, NF-kB subunit)
- RELB (RELB proto-oncogene, NF-kB subunit)
- RPS6KA5 (ribosomal protein S6 kinase A5)
- S100B (S100 calcium binding protein B)
- SLC1A2 (solute carrier family 1 member 2)
- SLC2A3 (solute carrier family 2 member 3)
- SOD1 (superoxide dismutase 1)
- SPP1 (secreted phosphoprotein 1)
- STAR (steroidogenic acute regulatory protein)
- STAT3 (signal transducer and activator of transcription 3)
- TAC1 (tachykinin precursor 1)
- TFAP2A (transcription factor AP-2 alpha)
- TGFB1 (transforming growth factor beta 1)
- TNF (tumor necrosis factor)
- TRPV1 (transient receptor potential cation channel subfamily V member 1)
- TSC2 (TSC complex subunit 2)
- TYR (tyrosinase)
- VASP (vasodilator stimulated phosphoprotein)
- XIAP (X-linked inhibitor of apoptosis)

Gene set: N-(2-(4-bromocinnamylamino)ethyl)-5-isoquinolinesulfonamide
Link: http://ctdbase.org/detail.go?type=chem&acc=C063509
